# phosphatase activity

Organism: Homo sapiens
Source: Harmonizome dataset GO Molecular Function Annotations 2025
Set type: molecular function
Association: gene-molecular function associations from curated gene annotations
Measurement: association by literature curation

Catalysis of the hydrolysis of phosphoric monoesters, releasing inorganic phosphate. (Gene Ontology, GO_0016791)

Genes (72):
NT5E, PNKP, DUSP11, SACM1L, NHLRC1, PLPP6, MDP1, DCPH1, ATP1A2, PTPRU, ACP6, CILP2, PSPH, PXYLP1, DUSP4, PANK4, DUSP3, PTPRM, NT5C, PGP, EPHX2, ACP4, OCRL, DUSP15, PUDP,
DUSP5, NANP, PPP1CA, PRUNE1, ACP5, PPP1CB, MINPP1, NT5M, RNGTT, SBF1, PLPP1, DUSP10, PDXP, ACP2, NOCT, LHPP, ALPG, FRA10AC1, DUSP13B, PHOSPHO1, INPP5K, ALPP, HDHD2, DUSP18, PLPPR4,
PHOSPHO2, PTPRJ, PPP1CC, NDUFAB1, CILP, ALPL, PTEN, PLPPR1, ACP3, DUSP8, ENOPH1, DUSP16, DUSP28, ENPP1, APTX, DUSP13A, PPP5C, BPNT2, PTPMT1, PTPN22, HDDC2, DUSP12

Link: http://amigo.geneontology.org/amigo/term/GO:0016791
